Gene group: Vacuolar atpase v1 domain subunits (VHA-V1)
Species: Drosophila melanogaster
Database: FlyBase gene groups
Identifier: FBgg0000073
Parent terms: subgroup of Vacuolar atpase subunits (VHA)
Child terms with annotated genes: Vacuolar atpase v1 domain non-catalytic subunits (VHA-V1-NONCAT) (11); Vacuolar atpase v1 domain catalytic subunits (VHA-V1-CAT) (3)

Vacuolar atpase v1 domain non-catalytic subunits (VHA-V1-NONCAT) (11):
- Vha14-2 (Vacuolar H[+] ATPase 14kD subunit 2)
- CG15719 (uncharacterized protein)
- Vha36-2 (Vacuolar H[+] ATPase 36kD subunit 2)
- Vha36-1 (Vacuolar H[+] ATPase 36kD subunit 1)
- Vha55 (Vacuolar H[+]-ATPase 55kD subunit)
- Vha13 (Vacuolar H[+] ATPase 13kD subunit)
- VhaSFD (Vacuolar H[+]-ATPase SFD subunit)
- Vha44 (Vacuolar H[+] ATPase 44kD subunit)
- Vha14-1 (Vacuolar H[+] ATPase 14kD subunit 1)
- Vha36-3 (Vacuolar H[+] ATPase 36kD subunit 3)
- Vha26 (Vacuolar H[+]-ATPase 26kD subunit)

Vacuolar atpase v1 domain catalytic subunits (VHA-V1-CAT) (3):
Vha68-1, Vha68-2, Vha68-3
